Curated Gene Ontology annotations of one organism
Evidence codes: ISS sequence or structural similarity

ATP hydrolysis activity (molecular function, GO:0016887)
- Q68749 (Genome polyprotein): enables, ISS

ribonucleoside triphosphate phosphatase activity (molecular function, GO:0017111)
- Q68749: enables, ISS

host cell cytoplasm (cellular component, GO:0030430)
- Q68749: located in, ISS

host cell endoplasmic reticulum membrane (cellular component, GO:0044167)
- Q68749: located in, ISS

host cell lipid droplet (cellular component, GO:0044186)
- Q68749: located in, ISS

host cell mitochondrial membrane (cellular component, GO:0044191)
- Q68749: located in, ISS

host cell mitochondrion (cellular component, GO:0033650)
- Q68749: located in, ISS

host cell nucleus (cellular component, GO:0042025)
- Q68749: located in, ISS

host cell plasma membrane (cellular component, GO:0020002)
- Q68749: located in, ISS

Organism: Hepatitis C virus (isolate BEBE1)
